# HES3 (hes family bHLH transcription factor 3)

Organism: Homo sapiens
Source: ChEA3 tissue library, muscle
Content: genes co-expressed with the factor in samples of this tissue

Co-expressed genes (300):
RP1-90J20.14, TMEM97P2, AC007064.29, FTH1P6, GTF2IP22, KB-1183D5.16, PPIAP27, RP11-497J7.1, BTBD7P2, RPS6P23, OR2G6, RP11-2G1.3, RP11-345P4.11, GAPDHP50, RP11-572H4.1, OR11L1, PRNT, SIGLEC21P, RP11-498M14.2, RP11-314A15.3, RP11-230C9.1, KRTAP10-11, MTCYBP29, RP11-767C6.1, RP11-395B20.2,
RP11-126O22.9, RP1-172H20.4, KLK9, HMGA1P5, OR4C1P, KRTAP4-12, OR7A15P, SLC25A47P1, OR9S24P, HHIPL2, RP1-137F1.3, VENTXP2, KRTAP4-7, CST9, CDK4, AC006262.11, AC009303.3, DUX4L51, FGFR3P5, DLX2, CTD-2287O16.3, SPPL2C, DMRTA2, ZAR1, OR2Z1,
OS9, SLC22A6, RP11-1109M24.15, PCDHB8, ZNF619P1, PPAN-P2RY11, RP11-126O22.2, RP11-571E6.4, DADB-127H9.10, IZUMO1R, OR1J4, AC108448.2, RP11-365D9.1, MAGEB1, STATH, METRN, BPIFB4, SPACA4, NTN5, ZNF861P, PCED1CP, PRDM12, AMTN, SNRPCP11, CYP27B1,
SKP2, MRGPRE, NANOGP9, DBH, ISLR, RP11-692C24.3, RP11-564D11.3, C5orf52, RP11-618P13.1, TGFB1, SHMT2, IGLJ2, BPIFB3, RTL10, RP11-137P24.5, ZNF804A, HTRA1, CENPF, PNLIPRP2, SPOCK3, AF241726.2, CDK2AP2P1, CCDC154, RP11-320N7.1, KNL1,
LA16C-349E11.1, MAP3K5, RP11-655G22.2, TLX3, CAMK2N2, TRAJ49, ACP4, C11orf40, IL9RP2, SAMD11, VENTXP5, RXFP4, TTC9B, RP11-476I15.6, GUCY2D, RP11-47A17.2, COL25A1, RP11-715G15.2, SARDH, RP11-697E2.7, LHFPL7, RP4-668E10.2, PROSER2, RP11-342M3.2, MAGEC1,
ARHGAP11A, GSR, MARS1, LMO3, CPNE7, GPAA1, DIRAS3, TRBV20-1, MMP7, CD109, DRGX, LRRC45, PGLYRP2, BLK, CLCF1, RP11-70K10.2, CHEK2P2, CUX2P1, SOHLH1, IL11, CIT, DKK1, LAMA2, RP11-126O22.7, NPPC,
NPTX2, RP11-775A1.2, LMF2, MYOD1, RP11-381E24.1, CD63, OVOL3, H2AX, DDOST, ZNF367, CDKN2C, FOXD4, MXD3, PTGER2, FAM25EP, KATNBL1P3, FOXO3B, SLC23A2, PADI3, PTPRU, AC003682.17, LINC02914, ISLR2, GALR2, CNTROB,
PTGER1, NKAIN1P1, TGFBI, OR7C1, PCNX3, TWIST1, LZTS2, RP11-420K14.9, RP11-126O22.3, LRP11, OR1N2, LRRC10B, ROS1, PRYP2, TOP2A, RP11-382N13.6, HMHB1, RTKN, ESPNL, PASK, LMNB1, MEX3D, RP4-718P11.1, PIMREG, TLX2,
PIGO, CCNB2, RP11-715L17.1, NCAPD2, XXBAC-BPG170G13.31, DAAM2, UHRF1, C1orf94, CTD-3088G3.4, C21orf58, CERK, INCENP, SNRPGP14, ITGA10, PCDHB7, PRR7, DIO2, MBOAT7, FBXL9P, RUNX2, ASAP2, H2BC4, DRD5P2, CCDC78, RAP1GDS1,
SKA3, INTS5, RP11-356C4.6, KCTD3, CCNA2, MROH3P, COL11A1, NDOR1, SUSD5, TOP3A, TBC1D16, RP11-365D23.2, EVC, PGLS, AADAC, CTDSP2, CBFB, ZNRF2P1, TLCD1, PUSL1, RP11-58A17.3, PCDHGB1, TRAJ35, DSEL, MFSD12,
MYH13, ITGB5, QPCTL, SOD2P1, RP11-262H14.5, RP11-253M7.3, POR, RP11-114F3.5, LMAN2, SSX2, POC1A, SMPD2, PIEZO1, CENPW, OGFOD3, RP11-338L22.3, RP11-2G1.2, CENPE, LMF1, SCARF2, OXTR, TMEFF2, GAS2L3, KIF15, IZUMO3,
HMMR, PBK, E2F1, ARHGEF18, CALHM3, REEP4, ANXA6, ATP2B1, RP11-757F18.3, MTCO1P5, TEX14BP, RBM15B, B3GNT9, NOP56P2, RP11-790I12.4, SOX8, LRRC46, LRRC8A, ARL6IP1, LAMP1, B3GALT6, SUMO2P18, VIM, ALG1, ZNF887P
